Organism: Homo sapiens
Source: Enrichr library GeDiPNet 2023
Set type: genes associated with a disease
Resource: http://gedipnet.bicnirrh.res.in/

Genes (67):
ACE, ADD3, ADORA1, ALB, ASIC1, BAD, BBC3, BDNF, C3, CASP3, CASP9, CAT, CCL11, CCL2, CCL3, CCL4, CCR4, CEBPB, CHRM1, CXCL10, CYCS, DIABLO, DYNLL1, EGR1, F2,
F5, GPX1, HIF1A, HTRA2, ICAM1, IL10RB, IL12RB1, IL17A, IL17RA, IL18, IL1A, IL1B, IL1RN, IL6, ILK, JUN, MAP2K1, MAPK1, MAPK3, MMP9, MPO, MTHFR, NDRG2, NFKB1, NFKBIA,
NOS2, NOTCH3, PARP1, PLAT, PLAU, PTGS2, RB1, RELA, SELE, SOD1, SOD2, STAT3, TNF, TNFRSF1A, TNFRSF1B, TP53, UCP2

Set: Cerebral Ischemia
